# metanephros (part 7 of 13)

Organism: Mus musculus
Source: Alliance of Genome Resources curated wild-type expression
Aspect: anatomical structure
Further genes annotated only to more specific terms: 915

Genes expressed here, continued:
- Kdm1a: (TS28, northern) PMID:17392792
- Kdm1b: (TS22, RNA in situ) PMID:14681479
- Kdm2b: (TS23, RNA in situ) PMID:21267068; (TS23, RNA in situ) PMID:28705898
- Kdm5b: (TS28, RT-PCR) PMID:17302988
- Kdm5c: (TS28, RT-PCR) PMID:8872478; (TS28, northern) PMID:12023983; 1 more
- Kdm5d: (TS28, RT-PCR) PMID:12023983; (TS28, northern) PMID:12023983
- Kdm6a: (TS21, RT-PCR) PMID:9499428
- Kdm6b: (TS24, RNA in situ) PMID:23103168
- Kdm8: (TS28, knock-in reporter) PMID:24194600
- Kdr: (TS28, northern) PMID:8423988; (TS28, northern) PMID:8034026; 11 more
- Keg1: (TS23, RNA in situ) PMID:21267068; (TS28, knock-in reporter) PMID:24194600
- Khdc1a: (TS28, western) PMID:20668163; (TS28, RT-PCR) PMID:20668163
- Khdc3: (TS28, northern) PMID:12787504
- Khdrbs3: (TS23, RNA in situ) PMID:28705898
- Khsrp: (TS23, RNA in situ)
- Kidins220: (TS28, RT-PCR) PMID:26083449
- Kif11: (TS22, RNA in situ) PMID:14681479
- Kif12: (TS27, RT-PCR) PMID:33737325; (TS23, RT-PCR) PMID:33737325; 2 more
- Kif15: (TS22, RNA in situ) PMID:14681479
- Kif1b: (TS28, northern) PMID:10571041; (TS28, knock-in reporter) PMID:24194600
- Kif21a: (TS28, knock-in reporter) PMID:24194600
- Kif26b: (TS25, western) PMID:22768111; (TS22, western) PMID:22768111; 2 more
- Kif27: (TS28, northern) PMID:16459297
- Kif2c: (TS28, knock-in reporter) PMID:24194600; (TS23, RNA in situ) PMID:21267068
- Kif3a: (TS26, western) PMID:40247090; (TS25, RT-PCR) PMID:17251353; 2 more
- Kif3b: (TS28, northern) PMID:7559760; (TS28, western) PMID:7559760
- Kif3c: (TS28, knock-in reporter) PMID:24194600
- Kif4 (kinesin family member 4): (TS22, RNA in situ) PMID:14681479
- Kif5a: (TS28, knock-in reporter) PMID:24194600
- Kif5b (kinesin family member 5B): (TS22, RNA in situ) PMID:14681479
- Kif5c (kinesin family member 5C): (TS21, RNA in situ)
- Kif7: (TS28, northern) PMID:16459297
- Kif9: (TS25, RT-PCR) PMID:11483511; (TS28, RT-PCR) PMID:11483511
- Kifc1: (TS28, RT-PCR) PMID:15112104; (TS22, RNA in situ) PMID:14681479
- Kifc2: (TS28, knock-in reporter) PMID:24194600
- Kifc3: (TS28, knock-in reporter) PMID:24194600
- Kifc5b: (TS22, RNA in situ) PMID:14681479
- Kirrel1: (TS24, western) PMID:39049046; (TS28, RT-PCR) PMID:19470472
- Kirrel2: (TS28, RT-PCR) PMID:15927725; (TS23, RNA in situ) PMID:21267068
- Kiss1: (TS27, RT-PCR) PMID:20375015; (TS25, RT-PCR) PMID:20375015; 1 more
- Kiss1r: (TS20, immunohistochemistry) PMID:20375015; (TS27, RT-PCR) PMID:20375015; 3 more
- Kit: (TS19, western) PMID:19713309; (TS20, RNA in situ); 1 more
- Kitl: (TS20, western) PMID:19713309; (TS28, RT-PCR) PMID:21127173; 5 more
- Kl: (TS27, RT-PCR) PMID:28794403; (TS26, RT-PCR) PMID:28794403; 1 more
- Klf10: (TS20, RT-PCR) PMID:20201061; (TS28, RT-PCR) PMID:20201061; 2 more
- Klf11: (TS24, RT-PCR) PMID:20201061; (TS20, RT-PCR) PMID:20201061; 2 more
- Klf13: (TS28, northern) PMID:10642511
- Klf14: (TS28, knock-in reporter) PMID:24194600
- Klf15: (TS24, RNA in situ) PMID:15953540; (TS26, RNA in situ) PMID:15953540; 1 more
- Klf16: (TS20, RNA in situ) PMID:11744383; (TS24, RNA in situ) PMID:11744383
- Klf2: (TS24, RT-PCR) PMID:26517044
- Klf3 (Kruppel-like transcription factor 3 (basic)): (TS28, RT-PCR)
- Klf6: (TS28, northern) PMID:10570007
- Klf7: (TS28, knock-in reporter) PMID:24194600
- Klf9: (TS28, knock-in reporter) PMID:24194600
- Klhdc2: (TS28, knock-in reporter) PMID:24194600
- Klhdc7a: (TS28, knock-in reporter) PMID:24194600
- Klhdc8a: (TS28, RNA in situ)
- Klhl3: (TS28, knock-in reporter) PMID:24194600
- Klhl30: (TS28, RT-PCR) PMID:31202927
- Klhl4: (TS21, RNA in situ)
- Klhl8: (TS28, knock-in reporter) PMID:24194600
- Klk14: (TS28, knock-in reporter) PMID:24194600
- Klk1b4: (TS28, RT-PCR)
- Klk1b5: (TS26, RT-PCR) PMID:17425782
- Kmt2b (lysine (K)-specific methyltransferase 2B): (TS22, RNA in situ) PMID:14681479
- Kmt2c: (TS28, RT-PCR) PMID:16459028
- Kmt2e: (TS22, RNA in situ) PMID:14681479; (TS23, RNA in situ)
- Kmt5b: (TS28, northern) PMID:18676810
- Kmt5c: (TS22, RNA in situ) PMID:14681479; (TS28, northern) PMID:18676810
- Kncn: (TS28, northern) PMID:15855039; (TS27, RT-PCR) PMID:15855039
- Kntc1: (TS28, knock-in reporter) PMID:24194600
- Kpna1: (TS23, RNA in situ) PMID:21267068; (TS28, western) PMID:21479251; 2 more
- Kpna2: (TS28, RNA in situ); (TS22, RNA in situ) PMID:14681479; 2 more
- Kpna4: (TS22, RNA in situ) PMID:14681479
- Kpna6: (TS28, western) PMID:21479251
- Kras: (TS23, RT-PCR) PMID:9362444; (TS27, RT-PCR) PMID:28117393; 7 more
- Kremen1: (TS28, northern) PMID:11267660; (TS22, RNA in situ) PMID:14681479; 3 more
- Kremen2: (TS28, RT-PCR) PMID:12421700
- Krit1: (TS28, knock-in reporter) PMID:24194600; (TS22, RNA in situ) PMID:16455310
- Krt14: (TS28, knock-in reporter) PMID:24194600
- Krt17: (TS28, knock-in reporter) PMID:24194600
- Krt18: (TS26, immunohistochemistry) PMID:32891193; (TS28, RNA in situ); 1 more
- Krt23: (TS28, RNA in situ); (TS19, RT-PCR) PMID:22432025; 7 more
- Krt42: (TS28, northern) PMID:12787504
- Krt5: (TS28, knock-in reporter) PMID:24194600
- Krt7: (TS28, RNA in situ); (TS26, RNA in situ)
- Krt8: (TS21, immunohistochemistry) PMID:31300484; (TS21, immunohistochemistry) PMID:31862704; 9 more
- Krt9 (keratin 9): (TS28, knock-in reporter) PMID:24194600
- Krtap11-1: (TS22, RNA in situ) PMID:12466854
- Krtap17-1: (TS28, knock-in reporter) PMID:24194600
- Ksr1: (TS28, RT-PCR) PMID:12133899
- Ktn1: (TS26, RT-PCR) PMID:20843830; (TS28, northern) PMID:8912005
- Kyat1: (TS22, RNA in situ) PMID:14681479
- L1cam: (TS28, RNA in situ); (TS22, RNA in situ) PMID:14681479; 1 more
- L2hgdh (L-2-hydroxyglutarate dehydrogenase): (TS22, RNA in situ) PMID:14681479
- L3mbtl2: (TS28, northern) PMID:22770845; (TS28, northern) PMID:14597177
- Lactb: (TS28, RT-PCR) PMID:32987154
- Lama1: (TS20, RNA in situ); (TS20, RNA in situ) PMID:8359228; 7 more
- Lama2: (TS27, RNase protection) PMID:7795883
- Lama3: (TS28, immunohistochemistry) PMID:8081888; (TS28, RNA in situ) PMID:8081888; 2 more
- Lama4: (TS28, knock-in reporter) PMID:24194600
- Lama5 (laminin, alpha 5): (TS26, RNA in situ); (TS28, knock-in reporter) PMID:24194600
- Lamb1: (TS20, RNA in situ) PMID:8359228; (TS20, RNA in situ); 7 more
- Lamb2: (TS27, northern) PMID:7925005; (TS22, northern) PMID:7925005
- Lamb3: (TS28, RNA in situ) PMID:8081888; (TS28, immunohistochemistry) PMID:8081888; 4 more
- Lamc1: (TS20, RNA in situ) PMID:8359228; (TS27, immunohistochemistry) PMID:11827796; 6 more
- Lamc2: (TS27, RT-PCR) PMID:10805082; (TS21, RT-PCR) PMID:10805082; 13 more
- Lamc3: (TS28, immunohistochemistry) PMID:22222602
- Lamtor1: (TS28, northern) PMID:19177150; (TS28, knock-in reporter) PMID:24194600
- Lap3: (TS22, RNA in situ) PMID:14681479
- Laptm4a: (TS28, RT-PCR)
- Laptm5: (TS28, RT-PCR)
- Large2 (LARGE xylosyl- and glucuronyltransferase 2): (TS23, RNA in situ) PMID:21267068
- Larp1: (TS22, RNA in situ) PMID:10878606
- Lars1: (TS22, RNA in situ) PMID:14681479
- Lasp1: (TS28, northern) PMID:9511759
- Lat2: (TS28, RT-PCR) PMID:11003705
- Lats2: (TS28, knock-in reporter); (TS28, RT-PCR)
- Lbh (limb-bud and heart): (TS28, northern) PMID:11336496
- Lbr: (TS28, northern) PMID:18621876
- Lbx2: (TS19, RT-PCR) PMID:22432025; (TS22, RT-PCR) PMID:22432025; 2 more
- Lcat: (TS28, RT-PCR) PMID:15939374
- Lclat1: (TS28, RT-PCR) PMID:17675553
- Lcn2: (TS28, northern) PMID:7545679; (TS28, knock-in reporter) PMID:24194600; 2 more
- Ldb1: (TS28, northern) PMID:8918878
- Ldha: (TS26, RNA in situ); (TS22, RNA in situ) PMID:14681479; 2 more
- Ldhb (lactate dehydrogenase B): (TS22, RNA in situ) PMID:14681479
- Ldhc: (TS22, RNA in situ) PMID:14681479
- Ldlr: (TS23, RNA in situ) PMID:21267068; (TS28, RT-PCR) PMID:15265030; 1 more
- Lef1: (TS28, knock-in reporter) PMID:24194600; (TS22, RNA in situ) PMID:7958926; 7 more
- Leng9: (TS23, RNA in situ) PMID:21267068
- Lep (leptin): (TS28, RT-PCR)
- Lepr (leptin receptor): (TS28, knock-in reporter) PMID:24194600; (TS28, RT-PCR); 1 more
- Leprotl1: (TS28, knock-in reporter) PMID:24194600
- Lfng: (TS28, northern) PMID:10341080
- Lgals1: (TS23, RNA in situ); (TS21, RNA in situ)
- Lgals3: (TS28, knock-in reporter) PMID:24194600; (TS22, RNA in situ) PMID:17203242; 1 more
- Lgals3bp: (TS28, RT-PCR)
- Lgals4: (TS28, RT-PCR) PMID:16786157
- Lgals6: (TS28, RT-PCR) PMID:16786157
- Lgals9: (TS28, RT-PCR) PMID:9038233; (TS27, northern) PMID:9153289; 5 more
- Lgmn: (TS28, western) PMID:12775715; (TS28, RT-PCR) PMID:12775715
- Lgr4: (TS27, RT-PCR) PMID:21523854; (TS24, RT-PCR) PMID:21523854; 6 more
- Lhb: (TS28, RT-PCR)
- Lhfpl1: (TS28, RT-PCR) PMID:26964900
- Lhfpl2: (TS28, RT-PCR) PMID:26964900
- Lhfpl5: (TS28, RT-PCR) PMID:15905332
- Lhfpl6: (TS23, RNA in situ) PMID:21267068; (TS28, RT-PCR) PMID:26964900
- Lhx1 (LIM homeobox protein 1): (TS22, RT-PCR) PMID:22432025; (TS21, RNA in situ); 25 more
- Lhx1os: (TS20, RNA in situ)
- Lhx4: (TS22, RNA in situ) PMID:14681479
- Lhx5: (TS22, RNA in situ) PMID:14681479; (TS22, RNA in situ) PMID:17953485
- Lhx6: (TS22, RNA in situ) PMID:14681479
- Lias (lipoic acid synthetase): (TS22, RNA in situ) PMID:14681479
- Liat1: (TS28, knock-in reporter) PMID:24194600
- Lif: (TS26, RT-PCR) PMID:20843830; (TS21, RNase protection) PMID:7689430; 1 more
- Lifr (LIF receptor alpha): (TS28, knock-in reporter) PMID:24194600; (TS28, northern) PMID:8621407; 1 more
- Lig1 (ligase I, DNA, ATP-dependent): (TS26, RNA in situ); (TS22, RNA in situ) PMID:14681479; 1 more
- Lig3: (TS28, RT-PCR) PMID:12383505
- Lig4: (TS26, RT-PCR) PMID:16565260; (TS28, RT-PCR) PMID:16565260; 1 more
- Lilrb4a: (TS28, RNA in situ); (TS23, RNA in situ)
- Lima1: (TS28, RT-PCR) PMID:11179679; (TS28, western) PMID:11179679; 1 more
- Limch1: (TS28, knock-in reporter) PMID:24194600
- Limd2: (TS20, RNA in situ)
- Limk1: (TS28, northern) PMID:8541208; (TS28, RT-PCR)
- Limk2: (TS28, immunohistochemistry) PMID:16399995; (TS28, western) PMID:16399995; 1 more
- Lims1 (LIM and senescent cell antigen-like domains 1): (TS23, RNA in situ) PMID:21267068; (TS20, RNA in situ); 1 more
- Lims2: (TS28, northern) PMID:12651156
- Lin28a: (TS28, immunohistochemistry) PMID:14643679; (TS23, immunohistochemistry) PMID:14643679
- Lin28b: (TS23, RNA in situ) PMID:25369991; (TS28, knock-in reporter) PMID:24194600; 1 more
- Lipa: (TS24, immunohistochemistry) PMID:8725147; (TS28, northern) PMID:8725147
- Lipg: (TS22, RNA in situ) PMID:14681479; (TS23, RNA in situ) PMID:21267068; 2 more
- Lipn: (TS28, knock-in reporter) PMID:24194600
- Litaf: (TS28, northern) PMID:15025820
- Lix1: (TS23, RNA in situ); (TS22, RNA in situ) PMID:14681479
- Lix1l: (TS21, RNA in situ); (TS23, RNA in situ)
- Llgl1: (TS28, northern) PMID:8103190; (TS22, RNA in situ) PMID:14681479
- Llgl2: (TS28, knock-in reporter) PMID:24194600; (TS23, RNA in situ) PMID:21267068
- Lman1l (lectin, mannose-binding 1 like): (TS28, knock-in reporter) PMID:24194600
- Lmbr1: (TS28, RT-PCR); (TS28, northern) PMID:10945466
- Lmbr1l: (TS28, knock-in reporter); (TS28, RT-PCR)
- Lmcd1: (TS21, RNA in situ)
- Lmnb1: (TS23, RNA in situ) PMID:21267068; (TS28, RT-PCR)
- Lmo1: (TS28, RT-PCR) PMID:2052354; (TS28, northern) PMID:2052354
- Lmo2: (TS28, northern) PMID:9736723; (TS28, northern) PMID:2034676; 1 more
- Lmo4: (TS28, western) PMID:15805422; (TS28, northern) PMID:9840944; 4 more
- Lmo7: (TS28, northern) PMID:11829485
- Lmod1: (TS28, RT-PCR) PMID:22157009
- Lmod3: (TS28, RT-PCR) PMID:22157009
- Lmx1b (LIM homeobox transcription factor 1 beta): (TS22, knock-in reporter) PMID:15562281
- Lnx1: (TS28, northern) PMID:9535908
- Lnx2: (TS28, RT-PCR) PMID:36674899; (TS28, northern) PMID:11922143
- Lonp1: (TS23, RNA in situ) PMID:21267068; (TS28, northern) PMID:12657466
- Loricrin: (TS21, RNA in situ) PMID:41155247
- Lox: (TS22, RNA in situ) PMID:14681479
- Loxl1: (TS20, RNA in situ)
- Loxl4: (TS28, knock-in reporter) PMID:24194600
- Lpar1: (TS28, knock-in reporter) PMID:24194600; (TS28, northern) PMID:8922387; 3 more
- Lpar2: (TS28, northern) PMID:11087877; (TS28, northern) PMID:11313151; 2 more
- Lpar3: (TS28, northern) PMID:11313151; (TS28, northern) PMID:20458606; 1 more
- Lpar5: (TS28, northern) PMID:16774927
- Lpar6: (TS28, knock-in reporter) PMID:24194600
- Lpcat1 (lysophosphatidylcholine acyltransferase 1): (TS28, knock-in reporter) PMID:24194600
- Lpcat2b (lysophosphatidylcholine acyltransferase 2B): (TS28, knock-in reporter) PMID:24194600
- Lpcat3: (TS26, RT-PCR) PMID:25898003; (TS26, western) PMID:25898003
- Lpcat4: (TS22, RNA in situ) PMID:14681479
- Lpgat1: (TS22, RNA in situ) PMID:14681479
- Lpin3: (TS28, knock-in reporter) PMID:24194600
- Lpl: (TS28, northern) PMID:8013374
- Lpp: (TS28, knock-in reporter) PMID:24194600; (TS28, RT-PCR) PMID:19111675
- Lratd2: (TS23, RNA in situ) PMID:21267068
- Lrch1: (TS28, knock-in reporter) PMID:24194600
- Lrch2: (TS23, RNA in situ) PMID:21267068
- Lrfn3: (TS28, northern) PMID:16828986
- Lrig1: (TS22, RNA in situ) PMID:14681479
- Lrig2: (TS25, RT-PCR) PMID:25145936
- Lrp1: (TS28, northern) PMID:7514554; (TS28, northern) PMID:8013374; 1 more
- Lrp10: (TS28, RNA in situ) PMID:11123907; (TS28, northern) PMID:11123907
- Lrp2 (low density lipoprotein receptor-related protein 2): (TS25, immunohistochemistry) PMID:33737325; (TS28, RNA in situ); 20 more
- Lrp4: (TS28, RT-PCR) PMID:16434236; (TS26, RT-PCR) PMID:30352686; 1 more
- Lrp5: (TS23, RNA in situ) PMID:21267068; (TS28, northern) PMID:10049586; 3 more
- Lrp6: (TS28, RT-PCR) PMID:15265030; (TS22, RNA in situ) PMID:14681479; 1 more
- Lrpap1: (TS23, RNA in situ) PMID:7514554; (TS28, northern) PMID:7514554
- Lrpprc: (TS28, northern) PMID:12071956
- Lrrc10b (leucine rich repeat containing 10B): (TS28, RT-PCR) PMID:15830381
- Lrrc14: (TS28, northern) PMID:19720120
- Lrrc15: (TS28, knock-in reporter) PMID:24194600
- Lrrc3 (leucine rich repeat containing 3): (TS22, RNA in situ) PMID:14681479; (TS28, RT-PCR) PMID:12466854
- Lrrc32: (TS28, northern) PMID:8840187
- Lrrc4: (TS23, RNA in situ) PMID:21267068
- Lrrc49: (TS28, knock-in reporter) PMID:24194600
- Lrrc58: (TS26, RT-PCR) PMID:41213800
- Lrrc8a: (TS28, knock-in reporter) PMID:24194600
- Lrrc8d: (TS23, RNA in situ) PMID:21267068
- Lrrcc1: (TS28, knock-in reporter) PMID:24194600
- Lrrfip1: (TS28, knock-in reporter) PMID:24194600; (TS28, RT-PCR) PMID:26586428
- Lrrk1 (leucine-rich repeat kinase 1): (TS28, northern) PMID:18045479; (TS28, knock-in reporter) PMID:24194600; 1 more
- Lrrk2 (leucine-rich repeat kinase 2): (TS23, RNA in situ) PMID:23675505; (TS24, RNA in situ) PMID:20403420; 3 more
- Lrrn2 (leucine rich repeat protein 2, neuronal): (TS26, RNA in situ)
- Lsamp: (TS22, RNA in situ) PMID:14681479
- Lsm1 (LSM1 homolog, mRNA degradation associated): (TS28, knock-in reporter) PMID:24194600
- Lsm14b: (TS28, RT-PCR) PMID:37889087
- Lsp1: (TS21, RNA in situ) PMID:7706408; (TS24, RNA in situ) PMID:7706408; 1 more
- Lsr: (TS28, northern) PMID:15265030; (TS28, RT-PCR) PMID:15265030
- Lss: (TS22, RNA in situ) PMID:12466854; (TS22, RNA in situ) PMID:14681479; 1 more
- Lta4h: (TS28, knock-in reporter) PMID:24194600; (TS22, RNA in situ) PMID:14681479
- Ltbp1: (TS23, RNA in situ); (TS20, RNA in situ); 3 more
- Ltbp2 (latent transforming growth factor beta binding protein 2): (TS28, knock-in reporter) PMID:24194600
- Ltbp3: (TS24, RNA in situ) PMID:7730318; (TS21, RNA in situ) PMID:7730318; 1 more
- Ltbr: (TS28, RT-PCR); (TS28, northern) PMID:8586432
- Ltf: (TS28, RT-PCR) PMID:15222482
- Ltn1: (TS28, RT-PCR) PMID:12466854
- Luc7l: (TS28, RT-PCR) PMID:15474286; (TS28, northern) PMID:15474286
- Lum: (TS28, knock-in reporter) PMID:24194600
- Lvrn: (TS28, RT-PCR) PMID:30745494
- Ly6a: (TS26, RNA in situ); (TS28, RNA in situ)
- Ly6c1: (TS23, RNA in situ) PMID:21267068
- Ly6e: (TS28, RT-PCR) PMID:28679758
- Ly6g5b: (TS28, RT-PCR) PMID:12079290
- Ly6g6c: (TS28, RT-PCR) PMID:12079290
- Ly6g6d: (TS28, RT-PCR) PMID:12079290
- Ly6g6e: (TS28, RT-PCR) PMID:12079290
- Ly6k: (TS28, RT-PCR) PMID:20920470
- Ly86: (TS21, RNA in situ)
- Ly96: (TS28, northern) PMID:10891475
- Lyar: (TS28, northern) PMID:8491376
- Lyn: (TS28, knock-in reporter) PMID:24194600; (TS28, RT-PCR) PMID:23616926; 3 more
- Lypd1: (TS24, RT-PCR) PMID:36963497
- Lypd6: (TS28, knock-in reporter) PMID:24194600
- Lypd6b: (TS28, knock-in reporter) PMID:24194600
- Lypla1: (TS28, knock-in reporter) PMID:24194600
- Lypla2: (TS22, RNA in situ) PMID:14681479
- Lyplal1: (TS28, knock-in reporter) PMID:24194600; (TS28, RNA in situ)
- Lzts1: (TS26, RNA in situ) PMID:21949185
- Lzts2: (TS26, RNA in situ) PMID:21949185; (TS22, RNA in situ) PMID:21949185
- Lzts3: (TS23, RNA in situ) PMID:21267068
- M6pr: (TS25, RNA in situ) PMID:1319896
- Macf1: (TS23, RNA in situ) PMID:21267068; (TS22, RNA in situ) PMID:11514586
- Macir: (TS28, knock-in reporter) PMID:24194600
- Macrod2 (mono-ADP ribosylhydrolase 2): (TS21, RNA in situ); (TS28, RT-PCR) PMID:17586838; 3 more
- Macroh2a1: (TS28, western) PMID:25312643; (TS26, RNA in situ); 1 more
- Macroh2a2: (TS28, western) PMID:25312643
- Mad2l2 (MAD2 mitotic arrest deficient-like 2): (TS28, RT-PCR) PMID:24356953; (TS28, western) PMID:23463509; 2 more
- Maf: (TS27, northern) PMID:12381733; (TS23, RNA in situ) PMID:21267068
- Mafa: (TS28, RT-PCR) PMID:14680841
- Mafb: (TS23, RNA in situ) PMID:21267068; (TS22, RNA in situ) PMID:14681479; 1 more
- Maff: (TS28, RT-PCR) PMID:10409670
- Mafg: (TS23, RNA in situ) PMID:21267068; (TS28, RT-PCR) PMID:10409670; 1 more
- Mafk: (TS28, RT-PCR) PMID:10409670; (TS28, northern) PMID:7706310
- Mag: (TS28, RT-PCR)
- Mageb4: (TS28, RT-PCR) PMID:37451217
- Maged1: (TS26, RT-PCR) PMID:12204258; (TS27, RT-PCR) PMID:12204258; 3 more
- Mageh1: (TS22, RNA in situ) PMID:14681479
- Magi1 (membrane associated guanylate kinase, WW and PDZ domain containing 1): (TS28, northern) PMID:9395497
- Magi2 (membrane associated guanylate kinase, WW and PDZ domain containing 2): (TS23, RNA in situ); (TS27, western) PMID:25993318; 2 more
- Magi3: (TS28, RT-PCR) PMID:15652357
- Majin: (TS28, RT-PCR) PMID:34326397
- Mak16: (TS20, RNA in situ)
- Mal: (TS26, RNA in situ); (TS28, RNA in situ)
- Malat1: (TS28, RNA in situ) PMID:22718948; (TS28, RT-PCR) PMID:28819115; 1 more
- Malrd1: (TS28, RT-PCR) PMID:23747249; (TS20, RNA in situ) PMID:23747249
- Man1a: (TS22, RNA in situ) PMID:14681479; (TS28, northern) PMID:17121831
- Man1a2: (TS25, RNA in situ) PMID:17121831; (TS22, RNA in situ) PMID:14681479; 6 more
- Man1c1: (TS28, RNA in situ) PMID:17121831; (TS25, RNA in situ) PMID:17121831; 3 more
- Man2b1: (TS22, RNA in situ) PMID:14681479
- Manba: (TS22, RNA in situ) PMID:14681479
- Manf: (TS28, western) PMID:18718866; (TS28, northern) PMID:18718866; 1 more
- Mansc1: (TS22, RNA in situ) PMID:14681479
- Maoa: (TS22, RNA in situ) PMID:14681479
- Map1b: (TS21, RNA in situ)
- Map2k1: (TS28, RT-PCR) PMID:29590634; (TS22, RNA in situ) PMID:14681479
- Map2k2: (TS22, RNA in situ) PMID:14681479; (TS22, RNA in situ) PMID:9149902; 1 more
- Map2k3: (TS22, RNA in situ) PMID:14681479; (TS28, RT-PCR) PMID:17214902
- Map2k4: (TS28, RT-PCR) PMID:17214902; (TS28, northern) PMID:7997269; 1 more
- Map2k6: (TS22, RNA in situ) PMID:14681479; (TS28, RT-PCR); 1 more
- Map2k7: (TS28, northern) PMID:9312105; (TS28, northern) PMID:9405446
- Map3k1: (TS28, RT-PCR)
- Map3k12: (TS25, RNA in situ) PMID:9010475
- Map3k2: (TS22, RNA in situ) PMID:14681479
- Map3k3: (TS28, RT-PCR) PMID:17214902
- Map3k5: (TS22, RNA in situ) PMID:17602894; (TS22, RNA in situ) PMID:14681479; 2 more
- Map3k7 (mitogen-activated protein kinase kinase kinase 7): (TS28, knock-in reporter) PMID:24194600; (TS23, immunohistochemistry) PMID:12711537; 3 more
- Map3k7cl: (TS22, RNA in situ) PMID:14681479; (TS28, RT-PCR) PMID:12466854
- Map3k8: (TS28, knock-in reporter) PMID:24194600
- Map4: (TS28, northern) PMID:9626500
- Map4k1: (TS27, northern) PMID:9003777
- Map4k2: (TS28, RT-PCR)
- Map4k3: (TS22, RNA in situ) PMID:14681479
- Map4k4: (TS28, northern) PMID:9135144
- Map4k5: (TS28, knock-in reporter) PMID:24194600
- Map7 (microtubule-associated protein 7): (TS26, RNA in situ) PMID:9745708; (TS28, western) PMID:9745708; 2 more
- Mapk1 (mitogen-activated protein kinase 1): (TS26, western) PMID:40247090; (TS22, RNA in situ) PMID:14681479; 5 more
- Mapk11: (TS28, knock-in reporter) PMID:24194600
- Mapk12: (TS23, RNA in situ) PMID:21267068
- Mapk13: (TS23, RNA in situ) PMID:21267068
- Mapk14: (TS26, western) PMID:12015964; (TS24, western) PMID:23537899; 6 more
- Mapk15: (TS28, knock-in reporter) PMID:24194600; (TS23, RNA in situ) PMID:21267068
- Mapk3: (TS22, RNA in situ) PMID:14681479; (TS26, western) PMID:40247090; 4 more
- Mapk4: (TS28, western) PMID:20956558; (TS20, RNA in situ) PMID:16973613; 2 more
- Mapk6: (TS22, RNA in situ) PMID:14681479; (TS22, RNA in situ) PMID:16973613; 4 more
- Mapk7: (TS28, northern) PMID:12093914; (TS28, RT-PCR) PMID:11139578
- Mapk8: (TS26, western) PMID:12015964; (TS26, western) PMID:40247090; 2 more
- Mapk8ip1: (TS28, northern) PMID:9235893
- Mapk8ip2: (TS22, RNA in situ) PMID:14681479
- Mapk8ip3: (TS28, northern) PMID:10629060; (TS28, western) PMID:10629060
- Mapk9: (TS28, northern) PMID:10230788; (TS28, western) PMID:16135819
- Mapkap1 (mitogen-activated protein kinase associated protein 1): (TS28, knock-in reporter) PMID:24194600
- Mapkapk2: (TS28, RT-PCR); (TS28, knock-in reporter) PMID:24194600; 1 more
- Mapkapk5: (TS24, RNA in situ) PMID:16973613; (TS22, RNA in situ) PMID:16973613; 1 more
- Mapkbp1: (TS28, knock-in reporter) PMID:24194600
- Mapre1: (TS28, RT-PCR)
- Mapt: (TS28, RNA in situ); (TS26, RNA in situ)
- Marchf2: (TS28, RT-PCR) PMID:15112104
- Marchf3: (TS28, knock-in reporter) PMID:24194600
- Marcks: (TS28, knock-in reporter) PMID:24194600; (TS28, northern) PMID:8922669
- Marcksl1: (TS24, RNA in situ) PMID:15226823; (TS22, RNA in situ) PMID:14681479
- Mark3: (TS28, northern) PMID:8346215
- Mars1: (TS22, RNA in situ) PMID:14681479
- Mars2: (TS28, knock-in reporter) PMID:24194600
- Marveld1: (TS26, RT-PCR) PMID:28708243
- Marveld2: (TS28, knock-in reporter) PMID:24194600
- Mas1: (TS28, RNase protection) PMID:11798184; (TS27, RT-PCR) PMID:7894489
- Masp1: (TS28, knock-in reporter) PMID:24194600
- Mast3: (TS28, knock-in reporter) PMID:24194600
- Mat2a: (TS28, knock-in reporter) PMID:24194600; (TS28, RT-PCR) PMID:30265288
- Mat2b: (TS28, RT-PCR) PMID:30265288; (TS22, RNA in situ) PMID:14681479
- Matcap2: (TS28, knock-in reporter) PMID:24194600
- Matn1: (TS20, RNA in situ)
- Matn4: (TS28, northern) PMID:9771906; (TS28, RT-PCR) PMID:9771906
- Matr3: (TS21, knock-in reporter) PMID:25574029
- Mau2: (TS22, RNA in situ) PMID:14681479
- Max: (TS27, RT-PCR) PMID:10229200; (TS28, RT-PCR) PMID:10229200
- Maz: (TS24, RNA in situ) PMID:15226823
- Mbd2: (TS20, RT-PCR) PMID:23201013
- Mbd3 (methyl-CpG binding domain protein 3): (TS20, RT-PCR) PMID:23201013
- Mbd5: (TS28, knock-in reporter) PMID:25001218
- Mbd6: (TS28, knock-in reporter) PMID:24194600
- Mbnl1: (TS28, northern) PMID:12915312
- Mbnl2: (TS28, northern) PMID:12915312
- Mbnl3: (TS28, northern) PMID:12915312
- Mboat1: (TS22, RNA in situ) PMID:14681479; (TS26, RNA in situ)
- Mboat2: (TS22, RNA in situ) PMID:14681479
- Mboat7: (TS28, knock-in reporter) PMID:24194600; (TS28, western) PMID:23097495; 1 more
- Mbp: (TS21, RT-PCR) PMID:17431699; (TS23, RNA in situ) PMID:9736652; 1 more
- Mbtd1: (TS28, northern) PMID:21252303
- Mbtps1: (TS21, RNA in situ)
- Mbtps2: (TS28, RT-PCR) PMID:19638226; (TS24, RT-PCR) PMID:19638226
- Mcam: (TS28, knock-in reporter) PMID:24194600
- Mcc: (TS28, RT-PCR) PMID:22016184
- Mccc1: (TS22, RNA in situ) PMID:14681479
- Mccc2: (TS28, RT-PCR) PMID:20019802
- Mcl1: (TS28, RT-PCR)
- Mcm10: (TS28, RT-PCR) PMID:21693137
- Mcm3ap: (TS22, RNA in situ) PMID:12466854; (TS23, RNA in situ) PMID:21267068; 1 more
- Mcm4: (TS28, knock-in reporter) PMID:24194600
- Mcm5: (TS22, RNA in situ) PMID:14681479; (TS21, northern) PMID:9601985; 1 more
- Mcm7: (TS28, RT-PCR); (TS26, RNA in situ); 1 more
- Mcm8: (TS23, RNA in situ) PMID:21267068
- Mcm9: (TS28, RT-PCR) PMID:21987787
- Mcoln1 (mucolipin 1): (TS28, northern) PMID:11897010
- Mcrs1: (TS28, knock-in reporter) PMID:24194600
- Mcts2: (TS23, RNA in situ) PMID:24063864; (TS20, RT-PCR) PMID:24063864; 3 more
- Mcu: (TS28, knock-in reporter) PMID:24194600
- Mdh1 (malate dehydrogenase 1, NAD (soluble)): (TS28, RNA in situ); (TS26, RNA in situ); 1 more
- Mdh2: (TS22, RNA in situ) PMID:17626619; (TS22, RNA in situ) PMID:14681479; 1 more
- Mdk: (TS23, RNA in situ) PMID:28705898; (TS23, RNA in situ) PMID:21267068; 7 more
- Mdm2: (TS22, immunohistochemistry) PMID:24440154; (TS19, RT-PCR) PMID:21420949; 9 more
- Mdm4: (TS28, northern) PMID:11404026; (TS28, northern) PMID:8895579
- Mdp1: (TS28, knock-in reporter) PMID:24194600
- Me1: (TS27, RT-PCR) PMID:22154759; (TS28, RT-PCR) PMID:22154759; 1 more
- Me2: (TS23, RNA in situ); (TS22, RNA in situ) PMID:14681479
- Me3: (TS23, RNA in situ) PMID:19000842; (TS23, RNA in situ); 2 more
- Mea1: (TS28, RT-PCR)
- Meak7: (TS28, RT-PCR) PMID:26668325
- Mecom: (TS28, northern) PMID:8108138; (TS28, northern) PMID:1893871; 5 more
- Mecp2: (TS28, northern) PMID:15780747; (TS28, northern) PMID:11809720; 4 more
- Med1 (mediator complex subunit 1): (TS28, northern) PMID:12093747; (TS28, northern) PMID:9325263; 2 more
- Med11: (TS28, knock-in reporter) PMID:24194600
- Med13: (TS28, northern) PMID:12093747
- Med14: (TS22, RNA in situ) PMID:14681479
- Med15: (TS28, RT-PCR) PMID:14614146
- Med24: (TS28, northern) PMID:12093747
- Med28: (TS28, knock-in reporter) PMID:24194600
- Mef2b: (TS28, northern) PMID:9443808
- Mef2c: (TS28, RT-PCR) PMID:31202927; (TS22, RNA in situ) PMID:14681479
- Meg3: (TS21, RNA in situ); (TS26, RT-PCR) PMID:17959172; 1 more
- Megf9 (multiple EGF-like-domains 9): (TS28, northern) PMID:16981854
- Meiob: (TS21, RNA in situ)
- Meioc: (TS28, RT-PCR) PMID:26742488; (TS21, RT-PCR) PMID:26742488
- Meis1 (Meis homeobox 1): (TS28, northern) PMID:8950991; (TS23, RNA in situ); 1 more
- Meis2: (TS22, RNA in situ) PMID:14681479; (TS28, RT-PCR) PMID:9337137; 1 more
- Meis3: (TS28, northern) PMID:8950991
- Melk: (TS22, RNA in situ) PMID:14681479; (TS23, RNA in situ) PMID:21267068
- Meltf (melanotransferrin): (TS28, RT-PCR) PMID:15716025
- Memo1: (TS22, RNA in situ) PMID:12466854; (TS22, RNA in situ) PMID:14681479; 1 more
- Men1: (TS28, western) PMID:10341092; (TS28, northern) PMID:10341092; 3 more
- Meox1 (mesenchyme homeobox 1): (TS21, RNA in situ) PMID:1363541; (TS22, RNA in situ) PMID:1363541
- Meox2: (TS25, RNA in situ); (TS23, RNA in situ) PMID:21267068; 3 more
- Mep1a: (TS28, northern) PMID:11267665; (TS23, northern) PMID:11267665; 5 more
- Mep1b: (TS24, RNA in situ) PMID:11267665; (TS28, RNA in situ) PMID:11267665; 3 more
- Mepce: (TS28, knock-in reporter) PMID:24194600
- Mertk: (TS28, northern) PMID:7784083
- Mesd: (TS28, northern) PMID:11247670
- Mest: (TS23, RNA in situ) PMID:28705898; (TS20, RT-PCR) PMID:19998061; 4 more
- Met: (TS26, northern) PMID:17170214; (TS23, RNA in situ) PMID:28758209; 16 more
- Metrn: (TS28, northern) PMID:18059000; (TS28, northern) PMID:15085178; 1 more
- Mettl16: (TS28, knock-in reporter) PMID:24194600
- Mettl2: (TS22, RNA in situ) PMID:14681479
- Mettl21c: (TS28, knock-in reporter) PMID:24194600
- Mettl28: (TS28, knock-in reporter) PMID:24194600
- Mettl6: (TS22, RNA in situ) PMID:14681479
- Mex3b: (TS28, knock-in reporter) PMID:24194600
- Mfap1b: (TS20, RNA in situ)
- Mfap2: (TS20, RNA in situ); (TS23, RNA in situ)
- Mfap3: (TS20, RNA in situ)
- Mfap4: (TS20, RNA in situ); (TS21, RNA in situ); 1 more
- Mfap5: (TS21, RNA in situ); (TS20, RNA in situ)
- Mfge8: (TS28, RT-PCR) PMID:15951990
- Mfng: (TS23, RNA in situ) PMID:21267068; (TS22, RNA in situ) PMID:14681479; 1 more
- Mfsd11: (TS28, western) PMID:27272503; (TS28, RT-PCR) PMID:27272503
- Mfsd2a: (TS28, knock-in reporter) PMID:24194600
- Mfsd8: (TS28, knock-in reporter) PMID:24194600
- Mga: (TS20, knock-in reporter) PMID:29066359
- Mgat3 (mannoside acetylglucosaminyltransferase 3): (TS28, western) PMID:11986323
- Mgat4a (mannoside acetylglucosaminyltransferase 4, isoenzyme A): (TS22, RNA in situ) PMID:14681479
- Mgat4b: (TS22, RNA in situ) PMID:14681479
- Mgat5: (TS22, RNA in situ) PMID:14681479
- Mgl2: (TS28, RT-PCR) PMID:12016228
- Mgll: (TS22, RNA in situ) PMID:14681479
- Mgp: (TS28, RNase protection) PMID:7754814; (TS20, RNA in situ); 5 more
- Mgst1: (TS26, RNA in situ); (TS22, RNA in situ) PMID:14681479
- Mia: (TS23, RNA in situ) PMID:18342301
- Mib1: (TS28, northern) PMID:16061358
- Mib2: (TS28, northern) PMID:17987667; (TS28, northern) PMID:15824097
- Micos13: (TS28, knock-in reporter) PMID:24194600
- Micu1: (TS28, knock-in reporter) PMID:24194600
- Mid1: (TS23, RNA in situ) PMID:21267068; (TS28, RT-PCR) PMID:20181585; 1 more
- Mid1ip1: (TS28, knock-in reporter) PMID:24194600
- Mid2: (TS22, RNA in situ) PMID:14681479; (TS22, RNA in situ) PMID:10400986
- Midn: (TS28, northern) PMID:10974535
- Mif: (TS20, RNA in situ); (TS26, RNA in situ); 1 more
- Mif4gd: (TS28, knock-in reporter) PMID:24194600
- Miga1: (TS28, knock-in reporter) PMID:24194600
- Mims2: (TS28, RT-PCR) PMID:30366982
- Minar2: (TS28, RT-PCR) PMID:35727972
- Minpp1: (TS22, RNA in situ) PMID:14681479; (TS28, northern) PMID:10938126
- Miox: (TS28, northern) PMID:11880337; (TS27, northern) PMID:11880337; 2 more
- Mir106b: (TS28, RT-PCR) PMID:17597072
- Mir10a: (TS25, RT-PCR) PMID:21518438; (TS22, RT-PCR) PMID:21518438
- Mir124a-1 (microRNA 124a-1): (TS28, RT-PCR) PMID:17462994
- Mir124a-2: (TS28, RT-PCR) PMID:17462994
- Mir126a: (TS25, RT-PCR) PMID:21518438; (TS22, RT-PCR) PMID:21518438; 4 more
- Mir128-1: (TS28, RT-PCR) PMID:29453456
- Mir128-2: (TS28, RT-PCR) PMID:29453456
- Mir130a: (TS28, northern) PMID:19582148
- Mir141: (TS27, RT-PCR) PMID:29912646; (TS28, RT-PCR) PMID:29912646; 2 more
- Mir151: (TS28, RT-PCR) PMID:17597072
- Mir17: (TS23, RNA in situ) PMID:21267068; (TS28, RT-PCR) PMID:21660949; 4 more
- Mir18: (TS23, RT-PCR) PMID:21660949; (TS28, RT-PCR) PMID:21660949; 1 more
- Mir181c (microRNA 181c): (TS28, RT-PCR) PMID:17597072
- Mir182: (TS22, RT-PCR) PMID:21518438; (TS25, RT-PCR) PMID:21518438
- Mir185: (TS28, RT-PCR) PMID:17597072
- Mir194-1: (TS28, RT-PCR) PMID:17597072
- Mir194-2: (TS28, RT-PCR) PMID:17597072
- Mir196a-1: (TS26, knock-in reporter) PMID:22570807
- Mir19a: (TS28, RT-PCR) PMID:21660949; (TS23, RT-PCR) PMID:21660949; 1 more
- Mir19b-1 (microRNA 19b-1): (TS28, RT-PCR) PMID:21660949; (TS21, RT-PCR) PMID:21660949; 1 more
- Mir19b-2: (TS23, RT-PCR) PMID:21660949; (TS28, RT-PCR) PMID:21660949; 1 more
- Mir200a: (TS26, RT-PCR) PMID:29912646; (TS23, RT-PCR) PMID:29912646; 4 more

Identifier: EMAPA:17373
Parent terms: is a organ; part of urinary system
Child terms with annotated genes: metanephric mesenchyme (1186); primitive collecting duct (1344); renal pelvis (372); renal cortex (2616); nephrogenic interstitium (152); early nephron (1143); renal calyx (293); renal capsule (71); renal medulla (803); cap mesenchyme (1049); pretubular aggregate (84); renal vesicle (193); comma-shaped body (168); ureteric trunk (1131); nephrogenic zone (1502); s-shaped body (370); capillary loop renal corpuscle (172); renal tubule (779); developing vasculature of metanephros (23); collecting duct (1425); stage IV immature nephron (847); mature nephron (862); renal interstitium (1299); renal capillary (44); renal small blood vessel (97); metanephros epithelium (205); metanephros glomerular epithelium (2); nephron (1231); renal corpuscle (32); metanephros parietal epithelium (45); metanephros visceral epithelium (140); mesenchyme of metanephros (269); renal lymphatic (6)
